dorsal metathoracic disc primordium
Drosophila melanogaster, Alliance of Genome Resources curated wild-type expression

Any dorsal thoracic disc primordium (FBbt:00001653) that is part of some metathoracic segment (FBbt:00000019).

Identifier: FBbt:00001656
Parent terms: is a dorsal thoracic disc primordium; part of embryonic metathoracic segment

Genes expressed here (6):
- Dll (Distal-less): (extended germ band stage, protein expression) PMID:1358457
- esg (escargot): (embryonic stage 15, RNA in situ) PMID:8375329; (embryonic stage 16, RNA in situ) PMID:8375329; 1 more
- NetB (Netrin-B): (embryonic stage 14, immunohistochemistry) PMID:8780646
- sd (scalloped): (embryonic stage 16, immunohistochemistry) PMID:23389965
- Ser (Serrate): (embryonic stage 17, in situ reporter) PMID:9716725; (embryonic stage 17, immunohistochemistry) PMID:9716725
- sna (snail): (embryonic stage 14, RNA in situ) PMID:8119127; (embryonic stage 16, RNA in situ) PMID:8119127; 2 more
